Curated Gene Ontology annotations of one organism
Evidence codes: ISS sequence or structural similarity

oxygen transport (biological process, GO:0015671)
- hba1 (Hemoglobin subunit alpha-1): involved in, ISS PMID:15340169

oxygen carrier activity (molecular function, GO:0005344)
- hba1: enables, ISS PMID:15340169

hemoglobin complex (cellular component, GO:0005833)
- hba1: part of, ISS PMID:15340169

Organism: Cottoperca gobio
